Organism: Homo sapiens
Source: Rat Genome Database disease ontology annotations
Evidence codes: IAGP association of genotype and phenotype; ISS sequence or structural similarity

Genes annotated directly (1):
- WDR35 (WD repeat domain 35): IAGP from ClinVar; IAGP from OMIM; IAGP from ClinVar PMID:16199547; 5 more

Disease: short-rib thoracic dysplasia 7 with or without polydactyly
An asphyxiating thoracic dystrophy that has material basis in homozygous or compound heterozygous mutation in the WDR35 gene on chromosome 2p21.1.
Identifier: DOID:0110090
Synonyms: short rib-polydactyly syndrome 5; short rib-polydactyly syndrome type V; SRPS5; SRTD7
Parent terms: is a asphyxiating thoracic dystrophy; is a autosomal recessive disease; is a digenic disease
